GOBP_RESPONSE_TO_OXIDATIVE_STRESS
Mus musculus, MSigDB 2026.2.Mm, GO biological process

response to oxidative stress

Exact source: GO:0006979

Members (460):
Ern1, Map3k5, Mmp14, Gpx8, Prkd1, Rbfox2, Txnip, Mdm2, Apoe, Star, Psmb4, Zc3h12a, Pml, Gpx7, Epx, Ddias, Edn1, Pyroxd1, Rcan1, Fads2, Cygb, Setx, Atf4, Cd38, Pcgf2,
Cd2ap, Ambp, Adprs, Idh1, Gja3, Kcmf1, Atm, Pex10, Sirpa, Eef2, Gsr, Slc25a24, Eif2s1, Txndc2, Glrx, Scly, Atp13a2, Prkca, Trim25, 1600014C10Rik, Cul1, Pex2, Stx4a, G6pdx, Sin3a,
Ppargc1a, Slc8a1, Txnrd1, Ankzf1, Map2k4, Slc4a1, Atox1, Msrb3, Pla2r1, Nudt15, Casp6, Msra, Keap1, Pdcd10, Gstp1, Psmb2, Cryaa, Apod, Psma2, Nr4a2, Casp3, Pink1, Abcc9, Nfkb1, Oxr1,
Atrn, mt-Nd1, Areg, Psmb6, Psma6, Trex1, Btg1, Blvra, Kat2b, Jun, Bnip3, Hsph1, Gpx3, Btk, Cat, Foxo4, Hdac2, Prdx6b, Hyal2, Aifm1, Ermp1, Lck, Chchd4, Ide, Ptk2b,
Tbc1d24, Chek2, Trpc6, Fbn1, Anxa1, Nppa, Fndc4, Penk, Aldh3b1, Endog, Chchd2, Sod3, Arnt, Msrb2, Ep300, Cdkn2a, mt-Co1, Plekha1, Mapk7, Prdx6, Zfp580, Fbxo31, Lrrk2, Snca, Prkaa2,
Mb, Etfdh, Selenon, Tmigd1, Nox1, Aqp1, Hspa8, Trim32, Ppp5c, Ucp3, Park7, Prdx3, Ercc6l2, Fgf8, Klf4, Prdx1, Stk26, Prr5l, Rgs14, Prdx2, Pycr1, Gab1, Il18rap, Rack1, Wnt16,
Gpr37l1, Hyal1, Xrcc1, Mctp1, Fer, Rrm2b, Ppp2cb, Htra2, Prkaa1, Coq7, Mgat3, Prkra, Col6a1, Gpx6, Sirt6, Lias, Prkcd, Axl, Becn1, Alox5, Sod2, Ptprk, Pawr, Vrk2, Ect2,
Lonp1, mt-Nd6, Nos3, Selenok, Met, Eif2ak3, Cuedc2, Klf2, Pnpt1, Esyt2, Ercc8, Selenos, Kpna4, Stx2, Reg3b, Upk3bl, Prnp, Srxn1, Ppif, Ercc6, Aldh1a1, Dapk1, Banf1, Epor, Abl1,
Xbp1, Chrna4, Hao1, Top2b, Ggt1, Stc2, Atg7, Pdgfd, Cbx8, Net1, Scgb1a1, Cfl1, Slc25a14, Rad52, Dusp1, Hspb1, Rbx1, Mmp2, Tnfaip3, Nr4a3, Neil1, Fos, Fancc, Hif1a, Adam9,
Psip1, Ezh2, Ripk1, Car3, Mt3, Slc23a2, Ercc2, Cyp11a1, Psma3, Lig1, Hdac6, Grk2, Pam, Brf2, Dhrs2, Apoa4, Cd36, Tmem161a, Apex1, Psmb5, Hnf1a, Ate1, Bak1, Stk25, Oxsr1,
Mapk9, Agap3, Fyn, Cyp1b1, Naglu, Ucp1, Pdgfrb, Mtf1, Cpe, Ptgs2, Abl2, Mapkap1, Pnpla8, Smpd3, Cldn17, Pcna, Hsp90aa1, Nfe2l2, Usp25, Aifm2, Cst3, Pnkp, Bloc1s6, Sesn2, Cul3,
Aif1, Wrn, Vkorc1l1, Ubr5, Atp2a2, Sirt1, Pjvk, Hmox1, Abcc1, G6pd2, Ucn, Txn1, Psma4, Pex12, Epas1, Naprt, Dhfr, Tor1a, Thg1l, Fabp1, Arl6ip5, Prdx4, Glrx2, Bmp4, Psma5,
Stau2, Col1a1, Mt2, Fxn, Jak2, Fut8, Alad, Nqo1, Foxp1, Romo1, Stox1, Rcan2, Txnrd2, Tacr1, Meak7, Psma1, Sesn3, Gpx2, Akt1, Ucp2, Hsf1, Hspd1, Cdk1, Foxa1, Sesn1,
Mmp9, Tet1, Myb, Gpx4, Oser1, Pex13, Dcaf11, Zfp277, Mutyh, Ero1a, Hk3, Prdx5, Trp53inp1, Tat, Foxp3, Hdac1, Etv5, Foxo1, Trap1, Rnf112, Mpo, Prkn, Duox2, Hgf, Duox1,
Tlr4, Ccs, Hmox2, Ogg1, Psen1, Esyt3, Dram1, Ercc3, Camk2g, Nme8, Adcyap1r1, Lpo, Mapk13, Nme5, Ripk3, Crygd, Map2k1, Tldc2, Rlig1, Ncoa7, Ggt7, Mt1, Rbpms, Src, Crygf,
Rhob, Foxo3, Psmb1, Ercc1, Trpa1, Pxdn, Sphk1, Lcn2, Aaas, Ngfr, Psap, Slc1a1, Rela, Bmal1, Mapk8, Slc4a11, Gpx5, Psmb3, Pycr2, Gch1, Ednra, Ppef2, Fancd2, Comt, Ddr2,
Rbm11, Plk3, Tpo, Slc7a11, Pdgfra, Abcd1, Kdm6b, Pex14, Stk24, Itch, Ptprn, Psmb7, Atp7a, Dgkk, Kcna5, Cryab, Xpa, Slc11a2, Fchsd1, Mmp3, Pld2, Aldh3a2, Crk, Gpr37, Ppia,
Coa8, Mgst1, Rps3, Sirt2, Stat6, Cryge, Bcl2, Parp1, Psma7, Trp53, Il6, Ptgs1, Als2, Gclc, Ngb, Sp1, App, Ppp1r15b, Sod1, Pex5, Fbln5, Nxnl1, Ubr4, Macroh2a1, Abcg2,
Gpx1, mt-Nd3, Gclm, Tsc1, Trpm2, Atf2, Rnf146, Capn2, Pdk2, Capn1
